Set: MED13L
Species: Homo sapiens
Database: Harmonizome dataset Pathway Commons Protein-Protein Interactions
Description: mediator complex subunit 13-like. The protein encoded by this gene is a subunit of the Mediator complex, a large complex of proteins that functions as a transcriptional coactivator for most RNA polymerase II-transcribed genes. The encoded protein is involved in early development of the heart and brain. Defects in this gene are a cause of transposition of the great arteries, dextro-looped (DTGA).[provided by RefSeq, Jul 2010] (NCBI Entrez Gene Database, 23389)
Link: http://www.ncbi.nlm.nih.gov/gene/23389
Set type: interacting protein
Association: protein-protein associations from low-throughput or high-throughput protein-protein interaction data
Measurement: association by data aggregation

Genes (357):
ACIN1, ACSL1, ACSL3, ACSL4, AFF1, AFF4, AFG3L2, AGPS, AHCTF1, AIFM1, AKAP8L, ALDH3A2, ANAPC1, ANAPC2, ANAPC5, APMAP, APOD, ARFGEF1, ARFGEF2, ARL8B, ATAD3A, ATAD3B, ATP1A1, ATP1B3, ATP2A2,
ATP2B4, ATP5F1A, ATP5F1B, ATP5F1C, ATP5PB, ATP5PO, ATR, AUP1, AZGP1, B3GNT1, BAG2, BCAP31, CAD, CANX, CAPRIN1, CCAR1, CCNC, CCNT1, CCNT2, CCT3, CCT4, CDC23, CDK11B, CDK19, CDK8,
CDK9, CERS1, CHD9, CIP2A, CLCC1, CLPB, CLPTM1, CLPX, CLU, CMSS1, COMT, COPA, COPB1, COPB2, CSTF1, CYB5R3, CYP51A1, DCD, DDB1, DDOST, DDX20, DDX21, DDX31, DDX39B, DDX3X,
DDX50, DDX52, DHCR7, DHRS7, DHRS7B, DICER1, DIMT1, DNAJA1, DNAJA2, DNAJB12, DNALI1, DNM2, DPM1, DYNC1H1, DYNC1I2, DYNC1LI1, DYNC1LI2, EAF1, EAF2, EEF1A1, EIF4A1, ELL, ELL2, ELL3, EMD,
EP300, EPHX1, ERC1, ESYT1, ESYT2, EXOC4, FAF2, FANCD2, FAR1, FBL, FBXW7, FDFT1, GCN1, GDPD1, GLUD1, GNPAT, GOLGA2, GPAT4, GPN3, HACD3, HADHA, HAUS7, HAX1, HCFC1, HDAC6,
HEATR1, HECTD1, HERC2, HIF1A, HLA-C, HM13, HNRNPF, HNRNPM, HSD17B12, HSPA1B, HSPA1L, HSPA8, HSPA9, HSPD1, HUWE1, IPO4, IPO7, IPO8, KANSL3, KLHDC2, KPNA2, KPNA4, LETM1, LMAN2, LMBR1,
LMNA, LPCAT1, LRPPRC, LRRC59, LUC7L3, MDN1, MED1, MED10, MED11, MED12, MED13, MED14, MED15, MED16, MED17, MED18, MED19, MED20, MED21, MED22, MED23, MED24, MED25, MED26, MED27,
MED28, MED29, MED30, MED31, MED4, MED6, MED7, MED8, MED9, MOGS, MON2, MSH6, MTDH, MTX1, MYBBP1A, NCLN, NDUFS2, NDUFS3, NIPSNAP1, NLRX1, NOC4L, NOL8, NOLC1, NOMO1, NONO,
NOP56, NOP58, NPM1, NSDHL, NUMA1, NUP205, NUP210, NUP93, OSBPL8, P3H1, P4HB, PGAM5, PGRMC1, PGRMC2, PHGDH, PIKFYVE, PIP, PNN, POLR2A, POLR2B, POLR2C, POLR2D, POLR2E, POLR2F, POLR2G,
POLR2H, POLR2I, POLR2J, POLR2K, POLR2L, PPIG, PPP6C, PPT1, PRKAR2A, PRKDC, PRP4K, PRPF19, PSMC6, PTBP1, PTGES2, PTOV1, PTPN1, PYCR2, RAB11A, RAB14, RAB2A, RAB4A, RAB5B, RAB5C, RAB6A,
RAB7A, RAB8A, RAD23B, RAI14, RANGAP1, RBM39, RDH11, RDH13, RECQL5, RFC3, RNPS1, RPAP2, RPL14, RPL3, RPN1, RSL1D1, RTN4, RUVBL1, SACM1L, SCAMP3, SCCPDH, SCFD1, SCO2, SEC22B, SEC61A1,
SLC25A3, SLC25A5, SLC3A2, SLC7A5, SMC1A, SMC3, SMC4, SMN2, SNRPD1, SPAG5, SPTLC1, SPTLC2, SRP68, SRP72, SRPRB, SRSF3, STT3A, STT3B, SUCLA2, TAF1, TAF10, TAF11, TAF13, TAF15, TAF2,
TAF3, TAF4, TAF4B, TAF5, TAF6, TAF7, TAF8, TAF9, TARDBP, TBC1D15, TBCD, TBP, TCOF1, TFRC, TIMM50, TM9SF4, TMED9, TMEM161A, TMLHE, TMPO, TMX1, TNPO1, TOMM70, TOR1AIP1, TRAFD1,
TRAP1, TRIM28, TRIP13, TRMT112, TTI1, TTN, TUBA1B, TUBA1C, TUBB4B, TUFM, U2SURP, UBB, UBC, UBE3C, UBR5, UBTF, UNC45A, VAC14, VAT1, VCP, WRNIP1, XPO1, XPO5, YME1L1, YWHAB,
YWHAE, YWHAG, YWHAQ, YWHAZ, ZBTB9, ZCCHC10, ZNF281
